GO term: cysteine-type endopeptidase inhibitor activity
Species: Caenorhabditis elegans
Database: Gene Ontology annotations
Description: Binds to and stops, prevents or reduces the activity of a cysteine-type endopeptidase.
Identifier: GO:0004869
Parent terms: is a endopeptidase inhibitor activity
Aspect: molecular function
Evidence codes: IBA biological aspect of ancestor; IDA direct assay; IEA electronic annotation; IMP mutant phenotype

Genes annotated directly (6):
- cpi-1 (Cystatin cpi-1): enables, IDA PMID:12704112; IDA PMID:15664654; IEA; IBA
- tag-196 (Cathepsin F): enables, IEA
- cpi-2 (Cystatin cpi-2): enables, IDA PMID:12704112; IDA PMID:15664654; IEA; IBA
- C39B5.5 (Cystatin domain-containing protein): enables, IEA
- srp-2 (Serpin domain-containing protein): enables, IDA PMID:14739286
- csp-3 (Non-catalytic caspase homolog csp-3): enables, IMP PMID:18776901
